# cellular response to interleukin-4 (GO:0071353)

Organism: Mus musculus
Source: miEAA, GO Annotations indirect mature

microRNAs (15):
- mmu-miR-1192
- mmu-miR-124-3p
- mmu-miR-15a-5p
- mmu-miR-17-5p
- mmu-miR-181b-5p
- mmu-miR-1894-5p
- mmu-miR-24-3p
- mmu-miR-26b-5p
- mmu-miR-290a-5p
- mmu-miR-292a-5p
- mmu-miR-30e-5p
- mmu-miR-320-3p
- mmu-miR-449a-5p
- mmu-miR-491-5p
- mmu-miR-495-3p
